Gene list: E2F4 17652178 ChIP-ChIP JURKAT Human
Species: Homo sapiens
Database: Enrichr library ChEA 2022
Study: PMID:17652178
Set type: target genes near binding peaks of a transcription factor in ChIP experiments
Resource: https://maayanlab.cloud/chea3/

Genes (608):
AAAS, AAK1, ABTB2, ACBD6, ACOX1, ACP1, ACTN4, ACYP1, AHI1, AKR1B1, ALDOA, ALG8, AMD1, ANKH, ANLN, ANP32A, ANP32E, AP2A1, AP2S1, APBB1IP, ARHGAP19, ARHGAP5, ARHGAP9, ARHGEF17, ARID1A,
ARID2, ARID3B, ARL15, ARL5B, ARL6, ARL6IP6, ARPC2, ASF1B, ASPM, ATAD2, ATF6, ATG3, ATG4C, ATP2B4, ATP9A, AURKB, B2M, BARD1, BIRC3, BIRC5, BLM, BMP2K, BOLA1, BRCA1, BRCA2,
BRD2, BRD8, BRIP1, BUB1, BUB1B, BUB3, CACYBP, CALM2, CAMK4, CAMLG, CAND1, CAPZA1, CASP8, CASP8AP2, CBX5, CCDC15, CCDC28A, CCDC34, CCNA2, CCNB1, CCNB2, CCNG2, CCNT1, CCNT2, CD1B,
CD99, CDC14A, CDC23, CDC25C, CDC6, CDC7, CDCA2, CDCA3, CDCA5, CDCA7, CDCA8, CDK5RAP2, CDK5RAP3, CDK6, CDKAL1, CDKN1A, CDKN2D, CENPA, CENPF, CEP152, CEP76, CHCHD2, CHCHD3, CHD1, CHEK1,
CHM, CHMP6, CHST12, CHUK, CIC, CIT, CKLF, CLK1, CLSPN, CLTA, CNOT1, CNOT4, COG1, COG4, COMTD1, COQ4, COX6C, COX8A, CSTF1, CSTF2T, CTDSP1, CTDSPL2, CUL3, CXCR4, CXXC1,
CYB5B, CYB5R4, DARS2, DCLRE1B, DCLRE1C, DCP2, DDB2, DDX17, DDX19A, DDX23, DEK, DEPDC1B, DHDDS, DHPS, DHRS3, DHX15, DLST, DLX1, DMTF1, DNAJC3, DNAJC9, DNER, DPF1, DRC9, DRG1,
DTL, DUT, DYNC1I2, E2F3, ECHDC1, EED, EHMT2, EIF4A2, EIF4B, EIF5A, ELF2, ENOSF1, ENTPD4, ERAL1, ESCO2, ESPL1, ETV3, EXO1, EXOSC9, FAF1, FAM89B, FANCC, FANCD2, FANCM, FBXL13,
FBXL17, FBXL20, FBXO5, FBXO8, FDXR, FEN1, FGD6, FGF9, FHOD3, FKBP3, FLAD1, FOS, FOSB, FOXM1, FOXN4, FUBP1, FUS, FYN, GAPDH, GLRX5, GMNN, GNAI3, GNPAT, GOLT1B, GORASP2,
GPS2, GRP, GSK3A, GTF3C5, GTSE1, GYPC, HAT1, HEATR1, HELLS, HES7, HEXIM1, HEXIM2, HHIP, HIF1A, HIRA, HMG20A, HMGB1, HMGB2, HMMR, HOOK3, HS2ST1, HSPA14, HSPA4L, HSPA8, HSPH1,
ICAM3, ID1, IFT80, INCENP, ING3, ING4, IQGAP3, IRF3, ITGB3BP, JUNB, KATNAL1, KAZALD1, KBTBD4, KIAA1143, KIF11, KIF15, KIF18A, KIF20A, KIF2C, KIF4A, KIFC1, KLF12, KNTC1, KPNB1, L3MBTL2,
LARP4, LDHB, LEF1, LIX1L, LMAN1, LMNB1, LPIN1, LRRC1, LSM3, LSM4, MAD2L1, MANBA, MAP3K11, MAP3K7, MASTL, MATR3, MAZ, MBD1, MBNL1, MCM10, MCM3, MCM4, MCM5, MCM8, MDH1,
MED6, METTL1, METTL4, MFAP1, MKI67, MLLT6, MMAB, MNT, MORF4L1, MPDU1, MPV17, MRPL17, MRPL42, MRPS11, MSH3, MSH5, MT2A, MTBP, MTF2, MTHFD1, MUC1, MXI1, MYC, NASP, NCLN,
NDUFA5, NDUFB3, NEDD1, NEDD4, NEGR1, NEK2, NEU1, NFE2L1, NFE2L2, NIF3L1, NIN, NLN, NNT, NOC3L, NOL8, NOLC1, NONO, NPAT, NPM1, NSD1, NT5M, NUCKS1, NUDT15, NUDT2, NUDT21,
NUP107, NUP153, NUP155, NUP205, NUP35, NUP85, NUSAP1, NXPH4, OGT, OTUD6B, PANK2, PANX1, PAQR8, PARP4, PAX5, PBK, PCNA, PELI2, PEX13, PEX19, PFDN5, PGGT1B, PGRMC1, PHF12, PHF5A,
PHIP, PIM1, PJA2, PLEKHH3, PLK1, PLK4, PLXDC1, PMAIP1, PNKP, PNPO, POGZ, POLA2, POLD3, POLE2, POLK, POLQ, POLR2H, POLR2K, PPIG, PPIH, PPIL3, PPM1B, PPM1D, PPME1, PPP2R5A,
PPP2R5C, PPP3R1, PPRC1, PPWD1, PRDM10, PRIM1, PRKCQ, PRKCSH, PRPF31, PRPF40B, PRR11, PRR3, PSMA1, PSMA3, PSMA8, PSMC3, PTBP1, PTDSS1, PTGER4, PTMA, PTPN7, PURG, RAB30, RACGAP1, RAD18,
RAD51AP1, RAD51C, RAD54B, RAD54L, RAD9B, RAP1A, RAP2A, RAP2B, RASGEF1B, RASIP1, RAVER1, RB1, RBBP8, RBL1, RBM12B, RBM15, RBM25, RBMS1, RCOR3, RECQL, RER1, RFC1, RFC2, RFC3, RFC4,
RFWD3, RGMB, RHOH, RIF1, RNASEH2A, RNF121, RNF138, RNF168, RNF34, RNF5, RORB, RPA2, RPL28, RPL35A, RPL41, RPS12, RPS13, RPS27A, RRAGB, RRM1, RRM2, RTEL1, RTTN, RUNX1, S100A13,
SAE1, SAP30, SART3, SASS6, SENP1, SERBP1, SERF2, SERINC1, SESN1, SET, SF3B3, SF3B4, SFPQ, SHCBP1, SHQ1, SKP2, SLA, SLBP, SLC11A2, SLC1A5, SLC20A1, SLC30A7, SLC38A1, SLC39A8, SLC3A2,
SLC9A6, SMAD1, SMARCAD1, SMS, SNAP25, SNRK, SNRPA, SNRPA1, SNRPB, SNRPC, SNRPG, SP1, SPAG5, SPCS2, SPEN, SPPL2A, SRP9, SSBP1, SSR2, ST8SIA4, STAG2, STIL, STIM2, STK17A, STXBP5,
SUCLG1, SUMO1, SUPT16H, SUPT4H1, SUV39H1, SUV39H2, TAOK2, TBC1D15, TCERG1, TCHP, TDRD3, TERF1, TEX2, TFPT, TGFB1, TGFBR1, TGOLN2, THAP9, THOC1, TIA1, TIMELESS, TIMM44, TIMM9, TJAP1, TJP2,
TLE4, TMC4, TMED5, TMEM18, TMEM38B, TMPO, TMTC2, TNKS, TNKS2, TOP2A, TOP3A, TOPORS, TP53, TPRKB, TPX2, TRAIP, TRIP13, TROAP, TRUB2, TSLIG1, TTC21B, TTC9C, TTF1, TTF2, TTK,
UBAP2, UBE2D3, UBE2M, UBE2S, UCHL5, UCK2, UFC1, UMPS, UQCRC2, USP1, USP37, USP49, USP5, UVRAG, VANGL1, VPS13B, VPS29, VPS52, VRK1, WARS2, WDR33, WDR53, WDR76, WNK1, WWOX,
XPO1, XRCC2, XRCC4, XRCC6, XRN1, YBX1, YEATS4, YWHAB, ZC3H10, ZCWPW1, ZDHHC5, ZDHHC6, ZFP36L1, ZNF143, ZNF157, ZNF175, ZNF180, ZNF184, ZNF207, ZNF219, ZNF331, ZNF382, ZNF41, ZNF420, ZNF480,
ZNF566, ZNF583, ZNF668, ZNF688, ZNF691, ZRANB3, ZWILCH, ZWINT
